Organism: Rattus norvegicus
Source: Rat Genome Database disease ontology annotations
Evidence codes: ISO sequence orthology

Genes annotated directly (2):
- Birc3 (baculoviral IAP repeat-containing 3): ISO PMID:20346172
- Birc2 (baculoviral IAP repeat-containing 2): ISO PMID:20346172

Disease: bowenoid papulosis
This disease is characterized by multiple maculopapular lesions that can form brownish plaques anywhere in the anogenital region. It is a rare, highly contagious sexually-transmitted infection associated with HPV-16 or other less frequent HPV subtype.
Identifier: DOID:9002846
Synonyms: BP
Parent terms: is a penile disease; is a vulvar disease; is a squamous cell papilloma of skin; is a Viral Sexually Transmitted Diseases; is a Squamous Intraepithelial Lesions
